GO term: regulation of cytoskeleton organization
Species: Canis lupus familiaris
Database: Gene Ontology annotations
Description: Any process that modulates the frequency, rate or extent of the formation, arrangement of constituent parts, or disassembly of cytoskeletal structures.
Identifier: GO:0051493
Synonyms: regulation of cytoskeleton organisation
Parent terms: is a regulation of organelle organization
Regulates: regulates cytoskeleton organization
Child terms with annotated genes: regulation of actin cytoskeleton organization (220); negative regulation of cytoskeleton organization (92); positive regulation of cytoskeleton organization (112); regulation of microtubule cytoskeleton organization (115)
Aspect: biological process
Further genes annotated only to more specific terms: 343
Evidence codes: IBA biological aspect of ancestor; IEA electronic annotation; ISS sequence or structural similarity

Genes annotated directly (3):
- SPEF1 (sperm flagellar 1): involved in, IBA; IEA
- CLN3 (CLN3 lysosomal/endosomal transmembrane protein, battenin): involved in, IEA; ISS
- SPATA4 (spermatogenesis associated 4): involved in, IBA; IEA

Genes annotated directly: involved in, IEA (8):
PLXNB1, CAPN6, DIAPH1, SYDE1, TAOK1, ARHGEF5, NEXN, TAOK3
